GPI anchor binding
Canis lupus familiaris, Gene Ontology annotations

Binding to a glycosylphosphatidylinositol anchor. GPI anchors serve to attach membrane proteins to the lipid bilayer of cell membranes.

Identifier: GO:0034235
Synonyms: glycosylphosphatidylinositol binding
Parent terms: is a phospholipid binding; is a glycolipid binding
Aspect: molecular function
Evidence codes: IEA electronic annotation

Genes annotated directly (3):
- GPAA1 (glycosylphosphatidylinositol anchor attachment 1): enables, IEA
- PIGT (phosphatidylinositol glycan anchor biosynthesis class T): enables, IEA
- PIGU (phosphatidylinositol glycan anchor biosynthesis class U): enables, IEA
